# phenindione

Organism: Homo sapiens
Source: DSigDB
Evidence: ChEMBL activity

Targets (1):
- EHMT2 (euchromatic histone lysine methyltransferase 2): Potency 35481.3 nM
